SFP1 (zinc-coordinating transcription factor SFP1)
Saccharomyces cerevisiae, TFLink, small- and large-scale evidence

Targets (2820):
AAC1, AAD10, AAD14, AAD15, AAD16, AAD3, AAD6, AAH1, AAR2, ABD1, ABF1, ABF2, ABP1, ABP140, ABZ2, ACA1, ACB1, ACC1, ACF2, ACH1, ACM1, ACO1, ACO2, ACP1, ACS2,
ACT1, ADA2, ADD37, ADE1, ADE12, ADE13, ADE16, ADE17, ADE3, ADE4, ADE5, ADE6, ADH1, ADH2, ADH3, ADH4, ADH5, ADH6, ADK1, ADP1, ADR1, ADY2, ADY4, AEP1, AEP2,
AFG1, AFG2, AFT1, AFT2, AGA1, AGA2, AGC1, AGP1, AGP2, AGP3, AGX1, AHA1, AHC2, AHP1, AIF1, AIM14, AIM17, AIM2, AIM3, AIM32, AIM33, AIM34, AIM39, AIM41, AIM44,
AIM45, AIM7, AIM9, AKR1, AKR2, ALA1, ALB1, ALD2, ALD3, ALD4, ALD5, ALD6, ALE1, ALF1, ALG12, ALG13, ALG14, ALG3, ALG5, ALG8, ALK1, ALO1, ALP1, ALT1, ALT2,
ALY1, AMD1, AME1, AMN1, ANB1, ANP1, ANR2, ANS1, APA1, APA2, APC4, APC5, APC9, APE1, APE2, APE3, APE4, APL4, APL5, APN2, APP1, APQ12, APS1, APT1, AQR1,
AQY1, AQY2, ARA1, ARA2, ARB1, ARC1, ARC18, ARC35, ARE1, ARE2, ARF2, ARF3, ARG1, ARG3, ARG4, ARG5, ARG7, ARG8, ARG80, ARI1, ARL1, ARL3, ARN2, ARO2, ARO3,
ARO4, ARO7, ARO8, ARO80, ARO9, ARP1, ARP10, ARP5, ARR1, ART10, ARV1, ARX1, ASC1, ASE1, ASF1, ASG7, ASH1, ASI1, ASI3, ASK1, ASM4, ASN1, ASN2, ASP1, ASP3-3,
AST2, ATC1, ATF1, ATF2, ATG11, ATG12, ATG15, ATG19, ATG2, ATG21, ATG22, ATG27, ATG3, ATG31, ATG34, ATG39, ATG41, ATG8, ATH1, ATM1, ATO3, ATP1, ATP12, ATP14, ATP15,
ATP16, ATP17, ATP18, ATP2, ATP20, ATP23, ATP25, ATP3, ATP4, ATP5, ATP7, ATR1, ATX1, AUR1, AUS1, AVL9, AVO1, AVT1, AVT5, AVT6, AXL2, AYR1, BAP2, BAP3, BAR1,
BAS1, BAT1, BAT2, BBC1, BBP1, BCK2, BCP1, BCY1, BDF1, BDF2, BDH1, BDS1, BEM1, BEM2, BET1, BET3, BET5, BFA1, BGL2, BI3, BIG1, BIK1, BIM1, BIO3, BIO4,
BIR1, BLI1, BLM10, BMH2, BMS1, BMT5, BMT6, BNA4, BNA5, BNI4, BNI5, BNS1, BOI1, BOL2, BOS1, BPL1, BRE1, BRE2, BRE5, BRR1, BRX1, BSC1, BSC4, BSC5, BTN2,
BUB3, BUD13, BUD16, BUD17, BUD19, BUD2, BUD20, BUD22, BUD27, BUD28, BUD31, BUD4, BUD6, BUD7, BUD9, BUG1, BUL1, BUR2, BUR6, BXI1, BYE1, CAB1, CAB2, CAB3, CAB5,
CAF16, CAF20, CAJ1, CAM1, CAP1, CAR1, CAR2, CAT2, CAT5, CBF5, CBP1, CBP3, CBS1, CBS2, CBT1, CCC1, CCC2, CCE1, CCL1, CCR4, CCS1, CCT2, CCT4, CCT5, CCT6,
CCW12, CCW22, CDA1, CDA2, CDC123, CDC13, CDC14, CDC15, CDC16, CDC19, CDC21, CDC24, CDC28, CDC3, CDC31, CDC33, CDC39, CDC45, CDC5, CDC50, CDC60, CDC73, CDS1, CEG1, CEP3,
CET1, CEX1, CFD1, CFT1, CGI121, CGR1, CHA1, CHC1, CHL4, CHO1, CHS2, CHS3, CHS5, CHS7, CIA1, CIC1, CIN2, CIN4, CIN5, CIR1, CIR2, CIS3, CIT1, CIT2, CKA2,
CKB2, CLB1, CLB4, CLD1, CLF1, CLG1, CLN1, CLN2, CLN3, CLP1, CLU1, CMC1, CMD1, CMP2, CMS1, CNA1, CNB1, CNM67, CNS1, COA1, COA6, COF1, COG1, COG2, COG6,
COG7, COG8, COP1, COQ11, COQ2, COQ5, COQ8, COQ9, COR1, COS10, COS12, COT1, COX12, COX13, COX18, COX19, COX4, COX5A, COX5B, COX6, COX7, COX8, COX9, COY1, CPA2,
CPR4, CPR5, CPR6, CPS1, CQD2, CRC1, CRF1, CRG1, CRH1, CSE1, CSE4, CSF1, CSH1, CSI1, CSI2, CSL4, CSM1, CSM3, CSM4, CSN9, CSR1, CTF13, CTF19, CTF8, CTH1,
CTI6, CTK2, CTR1, CTR2, CTS1, CTT1, CUE3, CUE5, CUL3, CUP1-1, CUP1-2, CUP9, CUR1, CUS1, CUZ1, CWC15, CWC22, CWP1, CWP2, CYB2, CYB5, CYC1, CYC3, CYC7, CYS3,
CYS4, CYT1, DAD1, DAD2, DAL1, DAL3, DAL4, DAM1, DAN1, DAN4, DAP1, DAS2, DAT1, DBF2, DBF4, DBP3, DBP5, DBP8, DBP9, DCC1, DCD1, DCN1, DCP1, DCP2, DCR2,
DCV1, DDI3, DDR48, DED1, DED81, DEF1, DEP1, DER1, DFG10, DFR1, DGA1, DGK1, DHH1, DIA1, DIA2, DIA3, DIC1, DID4, DIF1, DIP2, DIP5, DIT1, DJP1, DLD2, DLD3,
DMA2, DML1, DNA2, DNF2, DNL4, DNM1, DOA1, DOT1, DPB3, DPB4, DPH1, DPH5, DPM1, DPP1, DPS1, DRN1, DRS1, DSE1, DSE2, DSE3, DSE4, DSK2, DSL1, DSN1, DSS1,
DTD1, DUG2, DUR1, DUR3, DUS1, DUS4, DXO1, DYN1, DYN2, DYN3, DYS1, EAF7, EAP1, EBP2, ECI1, ECL1, ECM1, ECM12, ECM15, ECM16, ECM2, ECM25, ECM38, ECM4, ECM5,
ECO1, ECT1, EDC1, EDC2, EEB1, EFB1, EFM1, EFM3, EFM4, EFM5, EFT1, EGD1, EGD2, EGT2, EIS1, ELM1, ELO1, ELO2, ELO3, ELP2, ELP3, ELP4, ELP6, EMC5, EMI1,
EMP46, EMP70, EMW1, ENA2, ENA5, ENB1, END3, ENO1, ENO2, ENP1, ENP2, ENT1, ENT3, ENV9, EOS1, EPL1, EPS1, ERB1, ERC1, ERF2, ERG10, ERG11, ERG25, ERG28, ERG3,
ERG4, ERG5, ERG6, ERG7, ERG8, ERR1, ERR2, ERR3, ERS1, ERV1, ERV14, ERV2, ERV29, ERV46, ESA1, ESC1, ESC8, ESF2, ESS1, EST1, EST2, EST3, ETR1, ETT1, EUC1,
EXG1, EXG2, EXO1, EXO5, EXO70, FAB1, FAF1, FAP1, FAP7, FAR10, FAR11, FAR3, FAR8, FAU1, FBA1, FCF2, FCP1, FCY1, FCY2, FCY21, FDH1, FDH2, FEN2, FES1, FET3,
FET4, FEX2, FIG1, FIG2, FIG4, FIN1, FIT1, FIT2, FIT3, FKS1, FKS3, FLO1, FLO10, FLO11, FLO5, FLO8, FLO9, FLR1, FLX1, FMN1, FMO1, FMP10, FMP16, FMP23, FMP27,
FMP33, FMP40, FMP41, FMP42, FMP46, FOL3, FPR4, FRA1, FRD1, FRE2, FRE3, FRE4, FRE6, FRE8, FRK1, FRM2, FRQ1, FRS1, FRS2, FRT1, FSF1, FSH1, FSH2, FSH3, FTH1,
FTR1, FUB1, FUI1, FUN12, FUN14, FUN26, FUN30, FUR1, FUR4, FUS1, FUS2, FUS3, FYV4, FYV6, FYV7, FZF1, FZO1, GAD1, GAL1, GAL10, GAL11, GAL2, GAL3, GAL7, GAL80,
GAL83, GAP1, GAR1, GAS2, GAS3, GAS5, GAT2, GCD1, GCD10, GCD11, GCD2, GCN20, GCN4, GCN5, GCS1, GCV1, GCV2, GCV3, GCY1, GDA1, GDH1, GDH2, GDH3, GDI1, GDS1,
GDT1, GEA1, GEP3, GEP4, GEP7, GET1, GET3, GEX2, GFA1, GGA2, GGC1, GIC2, GID8, GIM4, GIN4, GIP3, GIP4, GIR2, GIS2, GIS3, GIS4, GLC8, GLG1, GLK1, GLN1,
GLN3, GLN4, GLO1, GLO2, GLO4, GLY1, GMH1, GNA1, GND1, GND2, GNT1, GON7, GOR1, GOS1, GOT1, GPA1, GPB1, GPC1, GPD2, GPG1, GPH1, GPI11, GPI13, GPI14, GPM1,
GPN2, GPN3, GPP1, GPP2, GPX1, GPX2, GRC3, GRE1, GRE2, GRE3, GRH1, GRS1, GRX1, GRX2, GRX7, GRX8, GSC2, GSM1, GSP1, GSY1, GTB1, GTR2, GTT3, GUA1, GUK1,
GUP1, GUP2, GUS1, GUT1, GUT2, GYP1, GYP6, GYP8, GZF3, HAC1, HAL1, HAL9, HAP1, HAP2, HAP3, HAP4, HAS1, HAT1, HBS1, HCH1, HCM1, HCR1, HDA2, HEF3, HEH2,
HEK2, HEM13, HEM15, HEM2, HEM3, HEM4, HER1, HER2, HFD1, HGH1, HHF1, HHO1, HHT1, HIP1, HIR1, HIR3, HIS1, HIS3, HIS4, HIS5, HIS6, HIS7, HKR1, HMF1, HMG1,
HMI1, HMLALPHA2, HMRA1, HMRA2, HMS1, HMS2, HMT1, HMX1, HNM1, HNT3, HO, HOF1, HOG1, HOL1, HOM2, HOM3, HOR7, HOS1, HOS3, HOT1, HOT13, HPC2, HPF1, HPR1, HPT1,
HRD3, HRK1, HRP1, HRR25, HRT1, HRT3, HSC82, HSE1, HSH155, HSH49, HSL7, HSP10, HSP104, HSP12, HSP150, HSP26, HSP30, HSP31, HSP42, HSP60, HSP82, HST1, HST3, HST4, HTA1,
HTA2, HTB1, HTB2, HTS1, HTZ1, HUA2, HUB1, HUG1, HXK1, HXK2, HXT1, HXT10, HXT11, HXT12, HXT13, HXT15, HXT16, HXT17, HXT2, HXT3, HXT4, HXT6, HXT7, HYM1, HYP2,
HYR1, IAH1, IBD2, ICE2, ICL1, ICL2, ICS2, ICS3, ICT1, ICY1, IDH1, IDH2, IDI1, IDP2, IDP3, IDS2, IES1, IES2, IES4, IFH1, IFM1, IGD1, IGO1, IKI1, ILM1,
ILS1, ILV1, ILV2, ILV3, ILV5, ILV6, IMD1, IMD2, IMD3, IMD4, IME1, IMG1, IMG2, IMH1, IMP2, IMP2', INH1, INM1, INM2, INO1, INO4, INO80, INP1, INP2, INP54,
IOC2, IOC3, IPI3, IPL1, IPP1, IPT1, IQG1, IRA2, IRC15, IRC18, IRC20, IRC21, IRC22, IRE1, ISA1, ISA2, ISC1, ISC10, ISD11, ISF1, ISM1, ISR1, IST1, IST2, ISU2,
ISW2, ISY1, ITR2, IZH1, IZH2, IZH3, IZH4, JEM1, JEN1, JHD1, JHD2, JID1, JJJ1, JJJ2, JJJ3, JNM1, KAP122, KAP123, KAP95, KAR1, KAR2, KAR4, KAR5, KAR9, KDX1,
KEI1, KGD2, KGD4, KIN4, KNH1, KNS1, KRE1, KRE2, KRE28, KRE29, KRE33, KRR1, KRS1, KTI12, KTR1, KTR2, KTR4, KTR6, LAA1, LAC1, LAM5, LAP2, LAS1, LAS17, LAT1,
LCB1, LCB3, LCB5, LDB18, LDB7, LDS1, LEA1, LEM3, LEU1, LEU2, LEU3, LEU4, LEU9, LHP1, LIA1, LIP1, LIP5, LNP1, LOC1, LOH1, LOT5, LOT6, LPX1, LRG1, LRP1,
LSB1, LSB3, LSC2, LSM1, LSM12, LSM3, LSM4, LSM5, LSM7, LSP1, LST8, LTP1, LYS1, LYS12, LYS2, LYS20, LYS21, LYS4, MAC1, MAD1, MAE1, MAF1, MAK10, MAK11, MAK16,
MAK21, MAK3, MAK5, MAP1, MAS2, MATALPHA1, MATALPHA2, MBA1, MBF1, MCD1, MCH1, MCH4, MCH5, MCM10, MCM16, MCM21, MCM22, MCR1, MCX1, MDE1, MDH1, MDH2, MDJ2, MDL1, MDL2,
MDM38, MDR1, MDV1, MDY2, MEC3, MED2, MED4, MED6, MEF2, MEP1, MEP2, MER1, MES1, MET10, MET12, MET13, MET14, MET17, MET22, MET31, MET32, MET4, MET5, MET6, MET7,
MET8, MEU1, MF(ALPHA)1, MFA1, MFA2, MFM1, MFT1, MGA2, MGM101, MGR1, MGS1, MGT1, MHR1, MHT1, MIC19, MIC26, MIC27, MID1, MIF2, MIG1, MIG3, MIH1, MIP1, MIR1, MIX14,
MIX17, MKK1, MKK2, MKT1, MLC1, MLH1, MLH2, MLP2, MLS1, MMF1, MMP1, MMR1, MMS1, MMS22, MMS4, MMT1, MMT2, MNN1, MNN2, MNS1, MNT4, MOB1, MOB2, MOD5, MOH1,
MON1, MOT1, MOT2, MOT3, MPA43, MPC3, MPC54, MPD1, MPD2, MPE1, MPH1, MPH2, MPH3, MPM1, MPP10, MPP6, MPS3, MRC1, MRD1, MRF1, MRH1, MRH4, MRM1, MRM2, MRN1,
MRP1, MRP10, MRP17, MRP2, MRP4, MRP51, MRPL10, MRPL13, MRPL16, MRPL17, MRPL20, MRPL24, MRPL27, MRPL35, MRPL39, MRPL4, MRPL40, MRPL44, MRPL51, MRPL9, MRPS12, MRPS16, MRPS17, MRPS5, MRPS9,
MRS2, MRS3, MRS6, MRT4, MRX1, MRX10, MRX11, MRX3, MRX4, MRX7, MRX8, MRX9, MSA1, MSA2, MSB2, MSB3, MSB4, MSC1, MSC6, MSC7, MSD1, MSE1, MSG5, MSH6, MSI1,
MSL1, MSN1, MSN4, MSO1, MSR1, MSS1, MSS4, MSS51, MST1, MST28, MSY1, MTC3, MTC4, MTC7, MTD1, MTF1, MTG1, MTO1, MTQ2, MTW1, MUB1, MUD1, MUD2, MUK1, MUM3,
MUP1, MXR2, MYO1, MYO2, MYO4, NAM2, NAN1, NAP1, NAR1, NAS6, NBA1, NBP1, NBP2, NBP35, NCA2, NCA3, NCB2, NCE101, NCE102, NCE103, NCL1, NCP1, NCS2, NDC80, NDD1,
NDE1, NDE2, NDI1, NDJ1, NDL1, NEJ1, NEM1, NEW1, NFS1, NFU1, NGG1, NGL1, NGL2, NGL3, NHP2, NHP6A, NIC96, NIF3, NIP1, NIP100, NIP7, NIS1, NIT1, NKP2, NMD3,
NMD4, NMD5, NNF1, NNT1, NOC2, NOC3, NOC4, NOG1, NOG2, NOP1, NOP10, NOP13, NOP14, NOP15, NOP16, NOP19, NOP2, NOP4, NOP56, NOP58, NOP6, NOP7, NOP8, NOP9, NPA3,
NPC2, NPL3, NPL6, NPP2, NPR1, NQM1, NRG1, NRG2, NRP1, NRT1, NSA2, NSE1, NSE5, NSG1, NSG2, NSL1, NSR1, NTC20, NTF2, NTG1, NTG2, NTH2, NTO1, NTR2, NUC1,
NUD1, NUF2, NUG1, NUM1, NUP120, NUP159, NUP42, NUP60, NUR1, NUT1, NYV1, OAC1, OAF3, OAZ1, OCA4, OCA6, OCT1, ODC1, ODC2, OKP1, OLA1, OLE1, OM14, OM45, OPI10,
OPT1, OPT2, OPY2, ORC1, ORC3, ORC5, ORC6, ORM1, ORT1, OSH7, OST1, OSW7, OTU2, OXA1, OXR1, OYE2, OYE3, PAB1, PAC1, PAC10, PAC11, PAD1, PAH1, PAM17, PAM18,
PAN5, PAP1, PAT1, PAU15, PAU23, PAU5, PAU6, PAU7, PAU8, PBI2, PBP2, PCA1, PCH2, PCK1, PCL1, PCL10, PCL5, PCL6, PCL7, PCL8, PCM1, PCS60, PCT1, PDC1, PDC2,
PDC5, PDC6, PDE1, PDE2, PDI1, PDR1, PDR10, PDR12, PDR15, PDR17, PDR18, PDR3, PDR5, PDR8, PDS1, PDS5, PEP1, PEP12, PEP3, PEP4, PEP7, PER1, PER33, PES4, PET100,
PET111, PET122, PET127, PET130, PET18, PET20, PET494, PET9, PEX1, PEX12, PEX13, PEX14, PEX15, PEX18, PEX22, PEX25, PEX27, PEX3, PEX30, PEX34, PEX5, PEX6, PEX7, PFD1, PFK1,
PFK2, PFK26, PFK27, PFS2, PFY1, PGA2, PGA3, PGC1, PGI1, PGK1, PGU1, PHD1, PHM6, PHM8, PHO11, PHO12, PHO3, PHO4, PHO5, PHO8, PHO81, PHO84, PHO86, PHO89, PHO90,
PHO91, PIB1, PIF1, PIG2, PIL1, PIN2, PIR3, PIR5, PKH2, PKH3, PKP1, PKR1, PLB2, PLC1, PLP2, PMA2, PMC1, PMP2, PMS1, PMT1, PMT2, PMU1, PNC1, PNG1, PNO1,
PNP1, PNS1, POB3, POC4, POF1, POL12, POL2, POL3, POL30, POL31, POL5, POM152, POM33, POP4, POP6, POP7, POR1, POR2, POT1, POX1, PPA2, PPG1, PPH21, PPH3, PPM2,
PPN1, PPT1, PPX1, PRB1, PRD1, PRE10, PRE2, PRE6, PRE7, PRE8, PRE9, PRI1, PRI2, PRM1, PRM10, PRM15, PRM2, PRM4, PRM5, PRM6, PRM7, PRO3, PRP16, PRP18, PRP19,
PRP2, PRP21, PRP22, PRP24, PRP3, PRP31, PRP39, PRP40, PRP42, PRP43, PRP45, PRP46, PRP9, PRR2, PRS1, PRS2, PRS3, PRS4, PRS5, PRT1, PRX1, PRY1, PRY2, PRY3, PSD2,
PSE1, PSF1, PSF3, PSH1, PSO2, PSR1, PST2, PSY2, PSY4, PTC2, PTC3, PTC4, PTC5, PTC7, PTH1, PTI1, PTK1, PTR2, PTR3, PUB1, PUF4, PUF6, PUS2, PUS7, PUT1,
PUT2, PUT3, PUT4, PWP1, PWP2, PXA2, PXR1, PYC1, QCR10, QCR2, QCR6, QCR7, QCR8, QCR9, QDR2, QRI1, RAD1, RAD10, RAD14, RAD16, RAD17, RAD2, RAD23, RAD24, RAD27,
RAD33, RAD34, RAD4, RAD50, RAD51, RAD52, RAD53, RAD54, RAD57, RAD59, RAP1, RAS1, RAS2, RAV1, RAV2, RAX2, RBD2, RBG1, RBG2, RBK1, RBL2, RCE1, RCF1, RCF2, RCK2,
RCL1, RCM1, RCO1, RDL1, RDS1, RDS2, RDS3, REB1, RED1, REF2, REH1, REI1, RET1, RET2, REX3, RFA2, RFA3, RFC1, RFC2, RFC5, RFM1, RFS1, RFT1, RFU1, RGD2,
RGI2, RGM1, RGP1, RGR1, RGT2, RHO1, RHO2, RHO3, RHO4, RIA1, RIB1, RIB3, RIB4, RIB5, RIC1, RIF2, RIM101, RIM13, RIM15, RIM20, RIM21, RIM4, RIM9, RIP1, RIX1,
RIX7, RKI1, RKM1, RKR1, RLF2, RLI1, RLP24, RLP7, RMA1, RMD8, RMD9, RME1, RMI1, RML2, RMP1, RMT2, RNA14, RNA15, RNH201, RNH202, RNH203, RNP1, RNQ1, RNR2, RNR3,
RNR4, ROD1, ROK1, ROM1, ROT1, ROX1, ROX3, RPA12, RPA135, RPA14, RPA190, RPA34, RPA43, RPA49, RPB10, RPB2, RPB4, RPB5, RPB7, RPB8, RPC10, RPC11, RPC19, RPC40, RPC53,
RPD3, RPG1, RPI1, RPL10, RPL11A, RPL11B, RPL12A, RPL12B, RPL13A, RPL13B, RPL14A, RPL14B, RPL15A, RPL15B, RPL16A, RPL16B, RPL17A, RPL17B, RPL18A, RPL18B, RPL19A, RPL19B, RPL1A, RPL1B, RPL20A,
RPL20B, RPL21A, RPL21B, RPL22A, RPL22B, RPL23A, RPL23B, RPL24A, RPL24B, RPL25, RPL26A, RPL26B, RPL27A, RPL27B, RPL28, RPL29, RPL2A, RPL2B, RPL3, RPL30, RPL31A, RPL31B, RPL32, RPL33A, RPL33B,
RPL34A, RPL34B, RPL35A, RPL35B, RPL36A, RPL36B, RPL37A, RPL37B, RPL38, RPL39, RPL40A, RPL40B, RPL41A, RPL42A, RPL42B, RPL43A, RPL43B, RPL4A, RPL4B, RPL5, RPL6A, RPL6B, RPL7A, RPL7B, RPL8A,
RPL8B, RPL9A, RPL9B, RPM2, RPN10, RPN12, RPN13, RPN4, RPN5, RPN6, RPN7, RPN9, RPO21, RPO26, RPO31, RPP0, RPP1, RPP1A, RPP1B, RPP2A, RPP2B, RPS0A, RPS0B, RPS10A, RPS10B,
RPS11A, RPS11B, RPS12, RPS13, RPS14A, RPS14B, RPS15, RPS16A, RPS16B, RPS17A, RPS17B, RPS18A, RPS18B, RPS19A, RPS19B, RPS1A, RPS1B, RPS2, RPS20, RPS21A, RPS21B, RPS22A, RPS22B, RPS23A, RPS23B,
RPS24A, RPS24B, RPS25A, RPS25B, RPS26A, RPS26B, RPS27A, RPS27B, RPS28A, RPS28B, RPS29A, RPS29B, RPS3, RPS30A, RPS30B, RPS31, RPS4A, RPS4B, RPS5, RPS6A, RPS6B, RPS7A, RPS7B, RPS8A, RPS8B,
RPS9A, RPS9B, RPT4, RQC1, RQC2, RRB1, RRD1, RRG8, RRI1, RRN10, RRN11, RRN3, RRN7, RRN9, RRP12, RRP3, RRP36, RRP4, RRP40, RRP43, RRP5, RRP6, RRP7, RRP8, RRP9,
RRS1, RRT1, RRT12, RRT14, RRT2, RRT5, RSA3, RSA4, RSB1, RSC1, RSC2, RSC3, RSC30, RSC58, RSC6, RSC8, RSE1, RSF1, RSF2, RSM10, RSM18, RSM25, RSM27, RSP5, RSR1,
RTA1, RTC2, RTC3, RTC4, RTC6, RTG2, RTK1, RTN1, RTN2, RTP1, RTS2, RTS3, RTT10, RTT101, RTT102, RTT103, RTT105, RTT106, RTT107, RUB1, RUD3, RUP1, RVS161, RXT2, RXT3,
SAC1, SAC6, SAG1, SAH1, SAM1, SAM2, SAM37, SAM4, SAM50, SAN1, SAP190, SAP30, SAP4, SAS2, SAY1, SBE2, SBH1, SBH2, SBP1, SCC4, SCH9, SCL1, SCM3, SCM4, SCO2,
SCP1, SCP160, SCS22, SCS3, SCS7, SCT1, SCW10, SCW11, SCW4, SDA1, SDC25, SDH2, SDH3, SDH4, SDH7, SDO1, SDP1, SDS23, SEC10, SEC14, SEC16, SEC17, SEC2, SEC20, SEC21,
SEC22, SEC24, SEC26, SEC28, SEC53, SEC59, SEC6, SEC62, SEC63, SEC66, SEC7, SEC72, SEC8, SED1, SED5, SEF1, SEH1, SEM1, SER1, SER2, SER3, SER33, SES1, SET1, SET3,
SFA1, SFC1, SFG1, SFI1, SFM1, SFP1, SFT1, SGA1, SGD1, SGF11, SGM1, SGO1, SGS1, SGT1, SHC1, SHE3, SHE9, SHG1, SHH3, SHM2, SHO1, SHR5, SHS1, SHU2, SHY1,
SIC1, SIF2, SIL1, SIM1, SIP18, SIP3, SIR1, SIR4, SIS1, SIS2, SIT1, SIT4, SIW14, SKG1, SKG3, SKI2, SKI6, SKI7, SKM1, SKN1, SKP2, SKS1, SKY1, SLA2, SLC1,
SLD2, SLD5, SLK19, SLM1, SLM2, SLM4, SLX4, SLX5, SLX8, SLY41, SMA1, SMA2, SMC1, SMC2, SMC3, SMC4, SMC5, SMC6, SMD1, SMD2, SMD3, SMF1, SMF2, SMI1, SMK1,
SMM1, SMX3, SMY1, SMY2, SNA4, SNC1, SNC2, SND1, SND2, SND3, SNF11, SNF12, SNF2, SNF4, SNF5, SNF6, SNF7, SNF8, SNL1, SNN1, SNO1, SNQ2, SNT309, SNU114, SNU13,
SNU66, SNU71, SNX3, SNZ1, SNZ2, SNZ3, SOD1, SOD2, SOG2, SOH1, SOL1, SOL3, SOL4, SOP4, SPC1, SPC105, SPC19, SPC25, SPC29, SPC3, SPC34, SPC98, SPE2, SPE3, SPE4,
SPF1, SPG3, SPG4, SPG5, SPI1, SPL2, SPN1, SPO12, SPO22, SPO71, SPO73, SPP1, SPP382, SPR6, SPS1, SPT14, SPT16, SPT20, SPT4, SPT5, SPT7, SQS1, SRB6, SRC1, SRF1,
SRL1, SRL2, SRL4, SRO7, SRO9, SRP101, SRP14, SRP21, SRP40, SRP68, SRV2, SRX1, SRY1, SSA1, SSA2, SSA3, SSA4, SSB1, SSB2, SSC1, SSE1, SSF1, SSF2, SSH1, SSH4,
SSK1, SSK2, SSK22, SSN3, SSO1, SSO2, SSP1, SSP2, SSQ1, SSS1, SST2, SSU1, SSY5, SSZ1, STB1, STB4, STB6, STD1, STE11, STE14, STE18, STE2, STE24, STE3, STE6,
STF2, STI1, STL1, STM1, STO1, STP2, STP22, STR2, STR3, STS1, STU2, STV1, SUB1, SUB2, SUI1, SUI2, SUI3, SUL1, SUN4, SUP35, SUP45, SUR2, SUR7, SUT1, SUV3,
SVF1, SVL3, SVP26, SVS1, SWC4, SWD2, SWD3, SWF1, SWH1, SWI1, SWI3, SWI4, SWI5, SWI6, SWP1, SWT21, SYC1, SYF2, SYH1, SYM1, SYO1, TAD2, TAD3, TAF1, TAF10,
TAF11, TAF12, TAF13, TAF14, TAF2, TAF3, TAF4, TAF7, TAL1, TAM41, TAN1, TAP42, TCB2, TCB3, TCD1, TCD2, TCO89, TDA1, TDA3, TDA4, TDA5, TDA8, TDA9, TDH1, TDH2,
TDH3, TDP1, TEA1, TEF1, TEF4, TEL2, TEP1, TES1, TEX1, TFB1, TFB3, TFB4, TFC1, TFC4, TFC6, TFC7, TFC8, TFG1, TFG2, TFS1, TGL2, TGS1, THI20, THI21, THI4,
THI6, THI72, THI73, THO1, THO2, THP1, THR1, THR4, THS1, TIF1, TIF11, TIF3, TIF34, TIF35, TIF4631, TIF5, TIF6, TIM11, TIM12, TIM22, TIM23, TIM44, TIM50, TIP1, TIP20,
TIR1, TIR3, TIR4, TIS11, TKL1, TKL2, TLD1, TLG2, TMA10, TMA108, TMA16, TMA17, TMA19, TMA22, TMA46, TMT1, TNA1, TOA1, TOK1, TOM20, TOM40, TOM6, TOM7, TOM70, TOP1,
TOR2, TOS1, TOS3, TOS6, TOS8, TPA1, TPC1, TPI1, TPK1, TPK2, TPK3, TPM1, TPM2, TPN1, TPO1, TPO2, TPO4, TPT1, TRA1, TRE1, TRI1, TRL1, TRM10, TRM11, TRM112,
TRM2, TRM44, TRM8, TRM82, TRP1, TRP2, TRP3, TRP4, TRP5, TRR1, TRS20, TRS23, TRS31, TRS33, TRS85, TRX1, TRX2, TRX3, TRZ1, TSA1, TSA2, TSC10, TSC13, TSL1, TSR2,
TTI2, TUB1, TUB4, TUL1, TUP1, TUS1, TVP18, TVP38, TY1A-BL, TY1A-DR1, TY1A-DR4, TY1A-GR3, TY1A-JR1, TY1A-ML2, TY1A-PR1, TY1A-PR3, TY1B-LR3, TY2B-C, TY2B-GR2, TY3A-G, TY4A-H, TY4A-J, TY4B-P, TYE7, TYR1,
TYS1, TYW1, UAF30, UBA2, UBA4, UBC1, UBC12, UBC13, UBC4, UBC5, UBC9, UBI4, UBP10, UBP11, UBP14, UBP15, UBP7, UBP8, UBR1, UBX6, UFD4, UFE1, UGA3, UGA4, UGO1,
UGP1, UGX2, UIP3, UIP4, UIP5, ULA1, ULP1, ULP2, ULS1, UME1, UME6, UPS1, UPS2, UPS3, URA1, URA10, URA3, URA4, URA5, URA6, URA7, URA8, URB1, URC2, URK1,
URM1, USA1, USE1, USO1, USV1, UTH1, UTP10, UTP13, UTP15, UTP20, UTP21, UTP22, UTP23, UTP25, UTP30, UTP4, UTP5, UTP6, UTP7, UTP8, UTP9, UTR2, UTR4, VAM3, VAS1,
VBA1, VBA2, VBA3, VBA4, VHR2, VHS3, VHT1, VID24, VID27, VIK1, VMA1, VMA13, VMA16, VMA2, VMA21, VMA22, VMA3, VMA4, VMA6, VMA7, VOA1, VPH1, VPS16, VPS20, VPS24,
VPS29, VPS30, VPS33, VPS35, VPS36, VPS38, VPS45, VPS51, VPS54, VPS55, VPS60, VPS61, VPS62, VPS63, VPS64, VPS70, VPS71, VPS73, VRG4, VRP1, VTC1, VTC2, VTC3, VTC4, VTH1,
VTI1, VTS1, WAR1, WHI2, WHI3, WHI4, WRS1, WSC3, WSC4, WTM1, WWM1, XBP1, XKS1, XPT1, YAF9, YAH1, YAR1, YAT1, YBP2, YBT1, YCF1, YCH1, YCP4, YDJ1, YEF3,
YEH1, YET1, YGK3, YGP1, YHB1, YHC1, YHI9, YHK8, YHM2, YHP1, YIP1, YIP3, YIP4, YJU2, YJU3, YKE2, YKE4, YKT6, YMC1, YME2, YML6, YNG1, YNG2, YNK1, YOP1,
YOS9, YOX1, YPD1, YPI1, YPK2, YPQ1, YPR1, YPS1, YPS3, YPS5, YPT1, YPT31, YPT52, YPT53, YPT6, YRA1, YRA2, YRB1, YRF1-1, YRF1-2, YRF1-3, YRF1-4, YRF1-5, YRF1-6, YRF1-7,
YRO2, YRR1, YSA1, YSP3, YSR3, YTA6, YTH1, YTM1, YUH1, YVC1, ZDS1, ZDS2, ZEO1, ZPR1, ZPS1, ZRC1, ZRT1, ZRT2, ZUO1, ZWF1
